# increased protein localization to actin cable

Organism: Schizosaccharomyces pombe
Source: PomBase single-locus phenotype annotations

A cell phenotype observed in the vegetative growth phase of the life cycle in which the localization of a protein to actin cables is increased.

Genes whose perturbation gives this phenotype (2):
- fim1 (fimbrin): fim1-A2 (partial_amino_acid_deletion, Not assayed or wild type, microscopy) PMID:21642440
- cdc8 (tropomyosin): cdc8+ (wild_type, Overexpression, microscopy) PMID:19244341

Identifier: FYPO:0006097
Synonyms: increased protein localisation to actin cable during vegetative growth; increased protein localization to actin cable during vegetative growth; increased protein localization to formin-nucleated actin cable
Parent terms: is a abnormal protein localization to actin cable
